# male

Organism: Brugia malayi
Source: WormBase anatomy annotations

Gonochoristic organism that can produce male gametes.

Genes expressed here: enriched, WBPaper00041323 (22):
- Bm13903 (ATP synthase delta chain, mitochondrial precursor, putative)
- Bm14014 (adenylate kinase isoenzyme 1, putative)
- Bm4284 (Troponin T, putative)
- Bm5393 (major sperm protein 2 cytoskeletal MSP)
- Bm5772 (Major Sperm Protein (MSP) cytoskeletal MSP)
- Bm7540 (Troponin family protein)
- Bm8934 (Thioredoxin family protein)
- Bm9238 (actin 2, putative)
- Bm9249 (KH domain containing protein)
- Bm9804 (thioredoxin, putative)
- Bma-act-5 (actin, putative)
- Bma-aldo-1 (fructose-bisphosphate aldolase 1, putative)
- Bma-dlst-1.1 (Uncharacterized protein)
- Bma-elb-1 (Uncharacterized protein)
- Bma-hsp-25 (p27, putative)
- Bma-hsp-60 (chaperonine protein HSP60, putative)
- Bma-ifb-1 (cytoplasmic intermediate filament protein, putative)
- Bma-mlc-3 (Uncharacterized protein)
- Bma-pas-6 (Proteasome subunit alpha type 1, putative)
- Bma-pqn-22 (Uncharacterized protein;uncharacterized protein)
- Bma-pygl-1 (carbohydrate phosphorylase, putative)
- Bma-tpi-1 (triosephosphate isomerase, putative)

Identifier: WBbt:0007850
Parent terms: is a organism
